Gene list: Thymus-cd4-positive Helper T Cell
Species: Homo sapiens
Database: Enrichr library Tabula Sapiens
Set type: marker genes of a cell type
Resource: https://tabula-sapiens-portal.ds.czbiohub.org/

Genes (100):
B2M, BTG1, CD69, CXCR4, EEF1A1, EEF1B2, EEF2, EIF1, FAU, FOS, FTH1, IL7R, JUND, KLF2, MT-ATP6, MT-CO1, MT-CO2, MT-CO3, MT-CYB, MT-ND2, MT-ND3, MT-ND4, NACA, NFKBIA, PTMA,
RACK1, RPL10A, RPL11, RPL12, RPL13A, RPL14, RPL15, RPL18, RPL18A, RPL19, RPL21, RPL23A, RPL26, RPL27, RPL27A, RPL28, RPL29, RPL3, RPL30, RPL31, RPL32, RPL34, RPL35, RPL35A, RPL36,
RPL37, RPL37A, RPL38, RPL39, RPL41, RPL5, RPL6, RPL7A, RPL8, RPL9, RPLP0, RPLP1, RPLP2, RPS11, RPS13, RPS14, RPS15, RPS15A, RPS16, RPS18, RPS19, RPS2, RPS20, RPS21, RPS23,
RPS24, RPS25, RPS26, RPS27, RPS27A, RPS28, RPS29, RPS3, RPS3A, RPS4X, RPS5, RPS6, RPS7, RPS8, RPS9, RPSA, SARAF, TMSB10, TMSB4X, TPT1, TSC22D3, TXNIP, UBA52, ZFP36, ZFP36L2
